regulation of mitotic recombination
Canis lupus familiaris, Gene Ontology annotations

Any process that modulates the frequency, rate or extent of DNA recombination during mitosis.

Identifier: GO:0000019
Parent terms: is a regulation of DNA recombination
Regulates: regulates mitotic recombination
Child terms with annotated genes: regulation of telomere maintenance via recombination (1); negative regulation of mitotic recombination (1); positive regulation of mitotic recombination (1)
Aspect: biological process
Evidence codes: IEA electronic annotation

Genes annotated directly (1):
- RAD50 (RAD50 double strand break repair protein): involved in, IEA

Further genes annotated to more specific terms (2):
ERCC2 TERF2
